# FOXP3 (forkhead box P3)

Organism: Homo sapiens
Source: ChEA3, GTEx co-expression library
Content: the 300 genes whose expression follows the factor's most closely across GTEx samples

Co-expressed genes (300):
SIRPG, UBASH3A, CD40LG, PCED1B-AS1, CD6, LINC02273, SHISAL2A, CD5, CD2, FMNL1, CD3E, IL2RG, HCST, DEF6, TBC1D10C, IL12RB1, TAGAP, CD3D, CEACAM3, LSP1, PRAM1, WAS, DENND1C, CCR4, GRAP2,
HBA2, PILRA, CD3G, FCN1, PSTPIP1, CD300LB, SNX20, HBB, GRK6, LIMD2, DOK2, SCML4, AOAH, GPSM3, ARHGAP45, ADAM8, ZBP1, VAV1, CFP, CD7, RAC2, TRAF3IP3, TSPAN32, FGD3, LINC00402,
SPNS3, GMIP, TNFSF8, SH3BGRL3, ICOS, GZMM, HLA-B, LCK, RHOG, CD96, CD300C, CD8B, CD101, ACAP1, LINC00861, CCR3, APOBR, TRAT1, LST1, ANXA2R, LINC02481, RNASEK, SIGLEC7, LTB, SEPTIN1,
GFI1B, ITGB2-AS1, FERMT3, LCP2, ZDHHC18, ARHGAP9, ARRB2, STK10, ITGAL, CD37, CD244, ARHGAP30, ARHGAP25, TMIGD2, RELT, TIGIT, SLA2, RASAL3, CDA, ADGRE3, NINJ1, CD247, NCR1, LRRC25, SPI1,
TCF7, COTL1, ZNF394, RAB44, MYO1F, PADI4, ZAP70, HBD, LILRA1, CYTH4, NCF1B, BIN2, NCF1, CXCR5, IKZF1, NCR3, SH3BP1, PIK3R5, R3HDM4, RNF166, RIN3, LINC00528, TGFB1, DEDD2, HCAR3,
SH2D2A, DHX34, CD300A, SELPLG, PPCDC, JAML, IGFLR1, ITGB2, TYROBP, TREM1, MEFV, CARD9, CORO1A, SIGLEC5, CACNA1C-AS2, RAB8A, LAPTM5, XKR8, HSH2D, CORO7, NCF1C, TXK, PGLYRP1, SIPA1, PYHIN1,
ADGRG3, TBX21, RGS19, LINC02361, PATL2, SIRPB1, AKNA, SAMD3, MYD88, GPR132, CD300LF, C5AR1, OSCAR, NCF2, CTSW, ICAM3, SHKBP1, CYTIP, FFAR2, UNC13D, SASH3, TNFRSF1B, CEBPE, CD33, CYBA,
THEMIS2, SIGLEC14, DOK3, APBB1IP, PTPRCAP, TSPOAP1-AS1, PPP4C, HCK, MPIG6B, ANKRD13D, RHOF, KLRB1, RUBCNL, FRAT2, GZMK, CCR5, CLC, DPEP2, LILRB2, RNF113A, HBA1, PYCARD, KCNA3, TMEM86B, ARMH1,
GZMB, ARHGAP4, PARVG, C19orf38, CLEC4A, NFKBID, PIK3CG, HCAR2, RPS6KA1, VNN3P, CD300E, PTPN7, RASGRP4, ADGRE1, VSTM1, LY9, CEACAM21, SP110, NCF4, CNPY3, C11orf21, TLE3, C16orf54, PDE6G, TREML3P,
NKG7, ZNF831, LILRB3, GP9, ITK, FLT3LG, S100Z, PELATON, HDAC10, LPAR2, NFE2, FCRL6, SECTM1, PLCB2, IL27RA, LILRA2, IFI30, KLRD1, JAK3, KLHDC7B, FASLG, C5AR2, KLRK1, QTGAL, FYB1,
CCR1, LINC02325, LRFN1, LINC00937, MDS2, SYTL3, ZNF101, APOBEC3A, ADGRE2, CXCR3, NHSL2, STX10, TOP3A, PIK3CD, FXYD5, GATA1, INPP5D, LINC00324, ISG20, OASL, MYO1G, CARD11, VASP, GPR25, TBXAS1,
STXBP2, RAB43, TUBB1, ABI3, CCDC22, HPSE, CTLA4, PTPN6, CSK, ITGAX, ZNF276, GP1BA, CPPED1, SNAI3, NOD2, ADGRE5, MOB3A, EFHD2, LYN, HLA-A, ITGAM, S1PR4, ADAMTSL4-AS1, CD28, MXD3
